Organism: Mus musculus
Source: Alliance of Genome Resources curated wild-type expression
Aspect: anatomical structure

Genes expressed here (51):
- Pax2 (paired box 2): (TS25, immunohistochemistry) PMID:1311084
- Pdgfa (platelet derived growth factor, alpha): (TS22, knock-in reporter) PMID:25166724
- Itga6 (integrin alpha 6): (TS22, RNA in situ) PMID:9013328
- Fjx1 (four jointed box 1): (TS25, RNA in situ) PMID:16145673
- Stx4a (syntaxin 4A (placental)): (TS25, RNA in situ) PMID:10469351
- Tmprss2 (transmembrane protease, serine 2): (TS28, RNA in situ) PMID:11169526
- Trap1 (TNF receptor-associated protein 1): (TS21, RNA in situ) PMID:24152966
- Dag1 (dystroglycan 1): (TS22, RNA in situ) PMID:7790379
- Ctnnb1 (catenin beta 1): (TS23, immunohistochemistry) PMID:20412773
- Mdk (midkine): (TS22, immunohistochemistry) PMID:7867507
- Hsp90b1 (heat shock protein 90, beta (Grp94), member 1): (TS28, immunohistochemistry) PMID:20520781
- Hmga2 (high mobility group AT-hook 2): (TS21, immunohistochemistry) PMID:30654938
- Kras (Kras proto-oncogene, GTPase): (TS28, immunohistochemistry) PMID:9362444
- Bsg (basigin): (TS21, RNA in situ) PMID:9639355; (TS23, RNA in situ) PMID:9639355
- Cyp26b1 (cytochrome P450, family 26, subfamily b, polypeptide 1): (TS23, RNA in situ) PMID:32001436
- Cd2ap (CD2-associated protein): (TS25, immunohistochemistry) PMID:18177421; (TS23, immunohistochemistry) PMID:18177421
- Mrtfb (myocardin related transcription factor B): (TS23, RNA in situ) PMID:12397177; (TS21, RNA in situ) PMID:12397177
- Arnt (aryl hydrocarbon receptor nuclear translocator): (TS24, immunohistochemistry) PMID:8589438
- Stx3 (syntaxin 3): (TS25, RNA in situ) PMID:10469351; (TS21, RNA in situ) PMID:10469351
- Pcbp2 (poly(rC) binding protein 2): (TS28, RNA in situ) PMID:12951055
- Sdc1 (syndecan 1): (TS21, immunohistochemistry) PMID:8187643
- Nepn (nephrocan): (TS28, immunohistochemistry) PMID:16990280
- Cux1 (cut-like homeobox 1): (TS28, RNA in situ) PMID:8840273
- Ptn (pleiotrophin): (TS22, immunohistochemistry) PMID:7867507
- Stx2 (syntaxin 2): (TS25, RNA in situ) PMID:10469351
- Mir200b (microRNA 200b): (TS21, RNA in situ) PMID:24627491
- Stx5a (syntaxin 5A): (TS25, RNA in situ) PMID:10469351
- Itgb1 (integrin beta 1 (fibronectin receptor beta)): (TS22, immunohistochemistry) PMID:9013328; (TS24, RNA in situ) PMID:8821033
- Sox11 (SRY (sex determining region Y)-box 11): (TS23, RNA in situ) PMID:18403418
- Krt8 (keratin 8): (TS24, immunohistochemistry); (TS23, immunohistochemistry)
- Shroom2 (shroom family member 2): (TS28, immunohistochemistry) PMID:17666436
- Sox12 (SRY (sex determining region Y)-box 12): (TS23, RNA in situ) PMID:18403418
- Trim59 (tripartite motif-containing 59): (TS22, immunohistochemistry) PMID:23048060
- Ceacam1 (CEA cell adhesion molecule 1): (TS23, immunohistochemistry) PMID:8896983
- Smn1 (survival motor neuron 1): (TS22, immunohistochemistry) PMID:19642194; (TS22, RNA in situ) PMID:19642194
- Gfra1 (glial cell line derived neurotrophic factor family receptor alpha 1): (TS21, RNA in situ) PMID:9448325
- Fras1 (Fraser extracellular matrix complex subunit 1): (TS22, RNA in situ) PMID:17240369; (TS22, immunohistochemistry) PMID:17240369
- Hmcn1 (hemicentin 1): (TS22, immunohistochemistry) PMID:34504132
- Sox4 (SRY (sex determining region Y)-box 4): (TS23, RNA in situ) PMID:18403418
- Itgb5 (integrin beta 5): (TS21, RNA in situ) PMID:8821033; (TS24, RNA in situ) PMID:8821033
- Hspa5 (heat shock protein family A (Hsp70) member 5): (TS28, immunohistochemistry) PMID:20520781
- Cdh1 (cadherin 1): (TS23, immunohistochemistry) PMID:29449453; (TS27, immunohistochemistry) PMID:29449453
- Ret (ret proto-oncogene): (TS21, RNA in situ) PMID:9448325
- Htra1 (HtrA serine peptidase 1): (TS27, immunohistochemistry) PMID:15557215
- Frem1 (Fras1 related extracellular matrix protein 1): (TS22, immunohistochemistry) PMID:17240369
- Calb1 (calbindin 1): (TS22, immunohistochemistry)
- Mrtfa (myocardin related transcription factor A): (TS23, RNA in situ) PMID:12397177
- Stxbp2 (syntaxin binding protein 2): (TS21, RNA in situ) PMID:10469351; (TS25, RNA in situ) PMID:10469351
- Cldn2 (claudin 2): (TS23, immunohistochemistry) PMID:22275141
- Grb7 (growth factor receptor bound protein 7): (TS22, immunohistochemistry) PMID:39343875
- Sp1 (trans-acting transcription factor 1): (TS21, immunohistochemistry) PMID:24627491

Further genes annotated to more specific terms (154):
Abr, Adamts1, Adamts5, Adcy1, Adgrg6, Amph, Ano1, App, Ar, Arhgap24, Arl5a, Baz2a, Calm2, Cap2, Ccdc198, Cd55b, Cd83, Cdc14a, Cdh4, Cdkn1b, Cdkn1c, Chrnb2, Cideb, Cited2, Cldn1,
Cldn6, Clic3, Clic5, Col18a1, Col4a3, Col4a5, Cpt1c, Crim1, Csnk1a1, Cxcl12, Cyp1b1, Dcdc2a, Dpep1, Dpf3, Eci2, Eda2r, Edaradd, Efnb1, Efnb2, Egr1, Elavl1, Emilin1, Epas1, Esrra, Eya4,
Fgfbp1, Fgfr1, Fhod1, Flcn, Foxc2, Foxd1, Gas1, Gja3, Gpd1, Gpr176, Gpsm3, Gsn, Gstm2, Gsx1, H2-T11-ps, Hapln1, Hmgn1, Inpp4a, Itga3, Kank1, Kmt2e, Kremen1, Krt7, Lama5, Lamb1,
Lamc1, Lef1, Lhx1, Limk1, Loxl2, Lrp2, Lrrk2, Lrrn2, Ltbp1, Mafb, Magi2, Mapt, Mpp3, Mtcl1, Nebl, Nek1, Nes, Ngfr, Nphs1, Nphs2, Npnt, Npr3, Npy, Nr1h4, Optn,
Osr2, P3h2, Pacsin2, Parva, Pax8, Pcdh9, Pcdhg, Pcp4, Pgf, Pgrmc1, Pi15, Pkd1, Plat, Plekha5, Podxl, Prodh2, Ptp4a3, Ptpro, Rela, Retreg1, Rhpn1, Rora, Sema3g, Sema5a, Sgip1,
Slc17a3, Slc25a5, Slc31a2, Slc32a1, Slit2, Sncaip, Sparc, Stac2, Stc2, Susd2, Synpo, Tcf21, Tdrd5, Terf2, Tes, Tgfb2, Tjp1, Tle4, Tmem100, Tmem72, Tmod3, Trib2, Trp53bp2, Tsc22d1, Vangl2,
Vcan, Vegfa, Vim, Wt1

Structure: metanephros epithelium
Identifier: EMAPA:35457
Parent terms: is a urinary system epithelium; part of metanephros
Child terms with annotated genes: metanephros glomerular epithelium (2); metanephros parietal epithelium (45); metanephros visceral epithelium (140)
